Organism: Homo sapiens
Source: miEAA, miRTarBase mature

microRNAs (1):
- hsa-miR-155-5p

microRNA set: PFDN4
